# Coronary Artery Dissection, Spontaneous

Organism: Homo sapiens
Source: DisGeNET, all sources
Class: Disease or Syndrome

Score below 0.1, mostly text-mined (11):
SMAD3 ACADS DLD EDN1 ITGB2 LAD1 TLN1 PLA2G15 TSR1 ACSS2 ACCS

UMLS: C1852540
